Compound: IBT4A
Species: Homo sapiens
Database: Probes & Drugs

Targets (7):
- NUDT5 (nudix hydrolase 5): biochemical pActivity 5.69
- PIK3CB (phosphatidylinositol-4,5-bisphosphate 3-kinase catalytic subunit beta): biochemical pActivity 4.0
- PIK3CG (phosphatidylinositol-4,5-bisphosphate 3-kinase catalytic subunit gamma): biochemical pActivity 4.3
- NUDT14 (nudix hydrolase 14): biochemical pActivity 6.29
- PRKDC (protein kinase, DNA-activated, catalytic subunit): biochemical pActivity 5.3
- PIK3CD (phosphatidylinositol-4,5-bisphosphate 3-kinase catalytic subunit delta): biochemical pActivity 4.64
- PIK3CA (phosphatidylinositol-4,5-bisphosphate 3-kinase catalytic subunit alpha): biochemical pActivity 4.92
